Organism: Mus musculus
Source: miEAA, miRWalk GO mature

microRNAs (5):
- mmu-miR-122-5p
- mmu-miR-196a-5p
- mmu-miR-297a-5p
- mmu-miR-9-5p
- mmu-miR-425-5p

microRNA set: GO0035988 chondrocyte proliferation
